MP:0008518 retinal outer nuclear layer degeneration
Mus musculus, Enrichr library MGI Mammalian Phenotype 2017

Set type: genes associated with a phenotype

Genes (30):
Arl3 Asic3 Atp1b2 Atxn7 Bbs1 Bbs10 Bbs7 C2ORF71 Cacna1f CCL13 Ccr2 Clcn2 Crx Rho Fam161a Gngt1 Il6 Mef2d Mfsd2a Nr2e3 Pde6b Prom1 Prph2 Rdh13 Rpe65
Rpgr Sdccag8 THUMPD3-AS1 Tulp1 Vldlr
